# positive regulation of amacrine cell differentiation

Organism: Sus scrofa
Source: Gene Ontology annotations
Aspect: biological process
Evidence codes: IEA electronic annotation

Any process that activates or increases the frequency, rate or extent of amacrine cell differentiation.

Genes annotated directly (2):
- DLX1 (distal-less homeobox 1): involved in, IEA
- DLX2 (distal-less homeobox 2): involved in, IEA

Identifier: GO:1902871
Synonyms: positive regulation of amacrine neuron differentiation; up regulation of amacrine cell differentiation; up regulation of amacrine neuron differentiation; up-regulation of amacrine cell differentiation; up-regulation of amacrine neuron differentiation; upregulation of amacrine cell differentiation
Parent terms: is a positive regulation of neuron differentiation; is a regulation of amacrine cell differentiation
Regulates: positively regulates amacrine cell differentiation
